Organism: Homo sapiens
Source: KEA3, STRING.bind library
Content: physical partners from STRING

Interacting proteins (12):
- HNRNPA1 (heterogeneous nuclear ribonucleoprotein A1)
- PRKAA1 (protein kinase AMP-activated catalytic subunit alpha 1)
- PRKAA2 (protein kinase AMP-activated catalytic subunit alpha 2)
- PRKACA (protein kinase cAMP-activated catalytic subunit alpha)
- PRKACB (protein kinase cAMP-activated catalytic subunit beta)
- PRKACG (protein kinase cAMP-activated catalytic subunit gamma)
- PRKX (protein kinase cAMP-dependent X-linked catalytic subunit)
- RPS6KB1 (ribosomal protein S6 kinase B1)
- TSC22D1 (TSC22 domain family member 1)
- TSC22D2 (TSC22 domain family member 2)
- TSC22D3 (TSC22 domain family member 3)
- TSC22D4 (TSC22 domain family member 4)

Kinase: RPS6KB2 (ribosomal protein S6 kinase B2)
